Organism: Homo sapiens
Source: Harmonizome dataset GO Biological Process Annotations 2015
Set type: biological process

Genes (2):
- MB (myoglobin)
- TNNT1 (troponin T1, slow skeletal type)

Gene list: twitch skeletal muscle contraction
A process in which force is generated within twitch skeletal muscle tissue, resulting in a change in muscle geometry. Force generation involves a chemo-mechanical energy conversion step that is carried out by the actin/myosin complex activity, which generates force through ATP hydrolysis. The twitch skeletal muscle responds to neurostimulations with a contraction followed by a relaxation. (Gene Ontology, GO_0014721)
Link: http://amigo.geneontology.org/amigo/term/GO:0014721
